GO term: citrate transport
Species: Gallus gallus
Database: Gene Ontology annotations
Description: The directed movement of citrate, 2-hydroxy-1,2,3-propanetricarboxylate, into, out of or within a cell, or between cells, by means of some agent such as a transporter or pore.
Identifier: GO:0015746
Parent terms: is a tricarboxylic acid transport
Child terms with annotated genes: mitochondrial citrate transmembrane transport (1)
Aspect: biological process
Evidence codes: IBA biological aspect of ancestor; IEA electronic annotation

Genes annotated directly (3):
- SLC13A2 (solute carrier family 13 member 2): involved in, IEA
- SLC35G1 (solute carrier family 35 member G1): involved in, IEA
- SLC13A5 (solute carrier family 13 member 5): involved in, IBA; IEA

Further genes annotated to more specific terms (1):
- SLC25A1 (solute carrier family 25 member 1)
